GO term: leukotriene B4 metabolic process
Species: Homo sapiens
Database: Gene Ontology annotations
Description: The chemical reactions and pathways involving leukotriene B4, a leukotriene composed of (6Z,8E,10E,14Z)-eicosatetraenoic acid having (5S)- and (12R)-hydroxy substituents.
Identifier: GO:0036102
Synonyms: LTB4 metabolism
Parent terms: is a long-chain fatty acid metabolic process; is a leukotriene metabolic process; is a fatty acid derivative metabolic process
Child terms with annotated genes: leukotriene B4 catabolic process (4)
Aspect: biological process
Evidence codes: IBA biological aspect of ancestor; ISS sequence or structural similarity

Genes annotated directly (1):
- PTGR1 (prostaglandin reductase 1): involved in, ISS; IBA

Further genes annotated to more specific terms (4):
CYP4F3, CYP4A11, CYP4F12, CYP4F2
